Organism: Homo sapiens
Source: miEAA, miRTarBase mature

microRNAs (13):
hsa-miR-192-5p, hsa-miR-204-5p, hsa-miR-211-5p, hsa-miR-215-5p, hsa-miR-2681-5p, hsa-miR-3938, hsa-miR-4504, hsa-miR-4755-5p, hsa-miR-5006-3p, hsa-miR-542-3p, hsa-miR-5580-3p, hsa-miR-623, hsa-miR-6832-3p

microRNA set: AP1S2
